GO term: formation of translation preinitiation complex
Species: Xenopus laevis
Database: Gene Ontology annotations
Description: The joining of the small ribosomal subunit, ternary complex, and mRNA.
Identifier: GO:0001731
Synonyms: formation of translation pre-initiation complex; translation preinitiation complex assembly
Parent terms: is a protein-RNA complex assembly; part of cytoplasmic translational initiation
Aspect: biological process
Evidence codes: IEA electronic annotation

Genes annotated directly (1):
- eif2d.S (eukaryotic translation initiation factor 2D S homeolog): acts upstream of or within, IEA
